Set: EGFR
Species: Homo sapiens
Database: Harmonizome dataset MSigDB Cancer Gene Co-expression Modules
Description: epidermal growth factor receptor. The protein encoded by this gene is a transmembrane glycoprotein that is a member of the protein kinase superfamily. This protein is a receptor for members of the epidermal growth factor family. EGFR is a cell surface protein that binds to epidermal growth factor. Binding of the protein to a ligand induces receptor dimerization and tyrosine autophosphorylation and leads to cell proliferation. Mutations in this gene are associated with lung cancer. Multiple alternatively spliced transcript variants that encode different protein isoforms have been found for this gene. [provided by RefSeq, Jul 2010] (NCBI Entrez Gene Database, 1956)
Link: http://www.broadinstitute.org/gsea/msigdb/cards/GNF2_EGFR
Set type: co-expressed gene
Association: gene-gene associations by co-expression of genes across collections of microarray samples
Measurement: gene expression by microarray or RNA-seq

Genes (32):
EGFR, HSD17B1, GH2, ADAM12, PAPPA2, ALPP, KISS1, SDC1, PSG5, LGALS14, PSG3, SERPINB2, CAPN6, FBN2, CRH, HSD3B1, TIMP2, PSG2, PSG1, PAPPA, PSG6, TFAP2A, GCM1, MAFF, PSG4,
PSG9, SVEP1, GDF15, PSG7, PAGE4, CYP19A1, PLAC1
